MED26 (mediator complex subunit 26) (part 2 of 5)
Homo sapiens, GTRD 20.06

Method: at least one ChIP-seq meta-cluster of the factor in the promoter, -1000 to +100 bp from the transcription start site

Bound genes, continued:
CYP4F11, CYP4F36P, CYP4V2, CYP51A1, CYP51A1-AS1, CYREN, CYRIB, CYSRT1, CYSTM1, CYTH1, CYTH2, CYTH3, CYTOR, CZIB, CZIB-DT, D2HGDH, DAAM1, DAAM2, DAB2, DAB2IP, DACT3, DACT3-AS1, DAD1, DAG1, DAGLA,
DAGLB, DALRD3, DANCR, DAP, DAP-DT, DAP3, DAPK3, DARS1, DARS1-AS1, DAXX, DAZAP1, DAZAP2, DBF4, DBF4B, DBI, DBIL5P, DBN1, DBNDD1, DBNDD2, DBNL, DBP, DBR1, DBT, DCAF1, DCAF10,
DCAF11, DCAF12, DCAF13, DCAF15, DCAF16, DCAF17, DCAF6, DCAF7, DCAF8, DCAKD, DCBLD1, DCBLD2, DCDC1, DCK, DCLK1, DCLK2, DCLRE1A, DCLRE1B, DCLRE1C, DCP1A, DCP1B, DCP2, DCPH1, DCTD, DCTN1,
DCTN2, DCTN3, DCTN4, DCTN5, DCTN6, DCTN6-DT, DCTPP1, DCUN1D1, DCUN1D2, DCUN1D3, DCUN1D4, DCUN1D5, DCXR, DCXR-DT, DDA1, DDAH2, DDB1, DDB2, DDC-AS1, DDHD1, DDHD1-DT, DDHD2, DDI2, DDIAS, DDIT3,
DDIT4, DDN-AS1, DDOST, DDR1, DDRGK1, DDX1, DDX10, DDX11, DDX11-AS1, DDX17, DDX18, DDX19A, DDX19A-DT, DDX19B, DDX21, DDX23, DDX25, DDX27, DDX31, DDX39A, DDX39B, DDX39B-AS1, DDX3X, DDX41, DDX42,
DDX46, DDX47, DDX49, DDX5, DDX50, DDX51, DDX52, DDX54, DDX55, DDX56, DDX59, DDX6, DDX60L, DEAF1, DECR1, DECR2, DEDD, DEDD2, DEF6, DEF8, DEGS1, DEK, DELE1, DENND10, DENND11,
DENND1A, DENND1B, DENND2B, DENND2C, DENND2D, DENND3, DENND3-AS1, DENND4A, DENND4B, DENND4C, DENND5A, DENND5B, DENND5B-AS1, DENND6A, DENND6A-DT, DENND6B, DENR, DEPDC1, DEPDC4, DEPDC5, DEPDC7, DEPP1, DERA, DERL1, DERL2,
DESI1, DESI2, DET1, DEXI, DFFA, DGAT1, DGAT2, DGAT2-DT, DGCR2, DGCR6L, DGCR8, DGKA, DGKD, DGKH, DGKQ, DGKZ, DGLUCY, DGUOK, DGUOK-AS1, DHCR24, DHDDS, DHDH, DHFR, DHFR2, DHODH,
DHPS, DHRS1, DHRS11, DHRS12, DHRS13, DHRS2, DHRS3, DHRS4-AS1, DHRS4L1, DHRS4L2, DHRS7, DHRS7B, DHRS9, DHTKD1, DHX15, DHX16, DHX29, DHX30, DHX34, DHX35, DHX36, DHX37, DHX38, DHX58, DHX8,
DHX9, DIAPH1, DIAPH1-AS1, DIAPH2, DIAPH2-AS1, DIAPH3, DICER1, DICER1-AS1, DIDO1, DIMT1, DIP2A, DIP2B, DIP2C, DIPK1A, DIS3, DIS3L, DIS3L-AS1, DIS3L2, DISP3, DIXDC1, DKC1, DKFZP434A062, DKK1, DKKL1, DLAT,
DLC1, DLD, DLEU2, DLG1, DLG1-AS1, DLG2, DLG4, DLG5, DLGAP1-AS6, DLGAP4, DLGAP4-AS1, DLL1, DLL4, DLST, DLX1, DLX2, DLX2-DT, DMAC2, DMAC2L, DMAP1, DMC1, DMGDH, DMKN, DMTF1, DMTF1-AS1,
DMTN, DMWD, DMXL1, DMXL2, DNA2, DNAAF1, DNAAF10, DNAAF19, DNAAF2, DNAAF3, DNAAF4, DNAAF4-CCPG1, DNAAF5, DNAAF6, DNAAF8, DNAH14, DNAH2, DNAI1, DNAI3, DNAI4, DNAI7, DNAJA1, DNAJA2, DNAJA2-DT, DNAJA3,
DNAJA4, DNAJA4-DT, DNAJB1, DNAJB11, DNAJB12, DNAJB14, DNAJB2, DNAJB4, DNAJB5, DNAJB5-DT, DNAJB6, DNAJB9, DNAJC1, DNAJC10, DNAJC11, DNAJC12, DNAJC13, DNAJC14, DNAJC18, DNAJC19, DNAJC2, DNAJC24, DNAJC25, DNAJC25-GNG10, DNAJC27,
DNAJC27-AS1, DNAJC28, DNAJC3, DNAJC3-DT, DNAJC30, DNAJC4, DNAJC7, DNAJC8, DNAJC9-AS1, DNAL1, DNAL4, DNASE1, DNASE1L1, DNASE2, DNLZ, DNM1, DNM1L, DNM2, DNM3, DNMBP, DNMT1, DNPEP, DNPEP-AS1, DNPH1, DNTTIP1,
DNTTIP2, DOC2A, DOC2B, DOCK1, DOCK4, DOCK5, DOCK8, DOHH, DOK1, DOK7, DOLK, DOLPP1, DONSON, DOP1A, DOP1B, DORIP1, DOT1L, DPAGT1, DPCD, DPF1, DPF2, DPH1, DPH2, DPH3, DPH5,
DPH5-DT, DPH6, DPH6-DT, DPH7, DPM1, DPM2, DPM3, DPP3, DPP7, DPP8, DPP9, DPY19L1, DPY19L2P2, DPY19L2P3, DPY19L3, DPY19L3-DT, DPY19L4, DPY30, DPYSL2, DPYSL3, DPYSL5, DR1, DRAM1, DRAM2, DRAP1,
DRC10, DRC3, DRC4, DRC7, DRC8, DRC9, DRG1, DRG2, DROSHA, DSC3, DSCAML1, DSCC1, DSE, DSEL, DSG2, DSN1, DSP, DSP-AS1, DST, DSTN, DSTYK, DTD1, DTD2, DTL, DTNB,
DTWD1, DTWD2, DTX3L, DTYMK, DUBR, DUS1L, DUS2, DUS3L, DUS4L, DUSP1, DUSP10, DUSP11, DUSP12, DUSP13B, DUSP14, DUSP18, DUSP19, DUSP2, DUSP22, DUSP23, DUSP28, DUSP3, DUSP4, DUSP5, DUSP6,
DUSP7, DUSP8, DUSP9, DUT, DUT-AS1, DVL1, DVL2, DVL3, DYM, DYNC1I1, DYNC1I2, DYNC1LI1, DYNC1LI2, DYNC1LI2-DT, DYNC2H1, DYNC2I2, DYNLL1, DYNLL2, DYNLL2-DT, DYNLRB1, DYNLT1, DYNLT2, DYNLT2B, DYNLT3, DYNLT4,
DYRK1A, DYRK2, DYRK3, DYRK3-AS1, DYRK4, DYSF, DZANK1, DZIP3, E2F2, E2F3, E2F4, E2F5, E2F6, E2F7, E2F8, E4F1, EAF1, EAF2, EAPP, EARS2, EBAG9, EBF2, EBLN3P, EBNA1BP2, EBP,
EBPL, ECD, ECE1, ECE2, ECH1, ECHDC1, ECHDC2, ECHDC3, ECHS1, ECI1, ECI2, ECI2-DT, ECPAS, ECSIT, ECT2, EDC3, EDC4, EDEM1, EDEM2, EDF1, EDRF1, EDRF1-DT, EEA1, EED, EEF1A1,
EEF1A1P23, EEF1A2, EEF1AKMT1, EEF1AKMT2, EEF1AKMT3, EEF1B2, EEF1D, EEF1E1, EEF1G, EEF2, EEF2K, EEF2KMT, EEFSEC, EEIG1, EEIG2, EEPD1, EFCAB10, EFCAB11, EFCAB14, EFCAB6, EFCAB6-DT, EFCAB7, EFEMP2, EFHB, EFHC1,
EFHD1, EFHD2, EFL1, EFNA3, EFNA4, EFNA5, EFNB1, EFNB2, EFNB3, EFR3A, EFTUD2, EGFL7, EGLN2, EGLN3, EGR1, EGR2, EGR3, EGR4, EHBP1, EHD1, EHD2, EHD4, EHF, EHHADH, EHMT2,
EI24, EID1, EID2B, EIF1, EIF1AD, EIF1AX, EIF1B, EIF2A, EIF2AK1, EIF2AK2, EIF2AK3, EIF2AK3-DT, EIF2AK4, EIF2B1, EIF2B3, EIF2B4, EIF2B5, EIF2D, EIF2S1, EIF2S2, EIF2S3, EIF3A, EIF3B, EIF3D, EIF3E,
EIF3F, EIF3G, EIF3H, EIF3I, EIF3J, EIF3J-DT, EIF3K, EIF3L, EIF3M, EIF4A1, EIF4A2, EIF4A3, EIF4B, EIF4E, EIF4E2, EIF4E3, EIF4EBP1, EIF4EBP2, EIF4ENIF1, EIF4G1, EIF4G2, EIF4G3, EIF4H, EIF5, EIF5A,
EIF5A2, EIF5B, EIF6, EIPR1, ELAC1, ELAC2, ELAPOR1, ELAPOR2, ELAVL1, ELF1, ELF2, ELF3, ELFN1-AS1, ELFN2, ELK1, ELK4, ELL, ELL2, ELL3, ELMOD1, ELMOD2, ELMOD3, ELN-AS1, ELOA, ELOA-AS1,
ELOB, ELOC, ELOF1, ELOVL1, ELOVL5, ELOVL6, ELOVL7, ELP1, ELP2, ELP3, ELP4, ELP5, ELP6, EMB, EMBP1, EMC1, EMC1-AS1, EMC10, EMC2, EMC3, EMC4, EMC6, EMC7, EMC8, EMC9,
EMD, EME1, EME2, EMG1, EMG1-1, EMILIN2, EML1, EML2, EML2-AS1, EML3, EML4, EML5, EML6, EMP1, EMP3, EMSY, EMSY-DT, ENAH, ENC1, ENDOD1, ENDOG, ENDOV, ENGASE, ENKD1, ENKUR,
ENO1, ENO1-AS1, ENO2, ENO3, ENO4, ENOPH1, ENOSF1, ENOX1, ENOX2, ENPP1, ENPP3, ENPP4, ENSA, ENSG00000004866, ENSG00000063587, ENSG00000064489, ENSG00000100101, ENSG00000105793, ENSG00000105889, ENSG00000111671, ENSG00000111780, ENSG00000111850, ENSG00000115239, ENSG00000116957, ENSG00000119812,
ENSG00000120709, ENSG00000124224, ENSG00000124593, ENSG00000130703, ENSG00000132204, ENSG00000133961, ENSG00000137843, ENSG00000139323, ENSG00000140650, ENSG00000141858, ENSG00000141979, ENSG00000144455, ENSG00000144785, ENSG00000145075, ENSG00000145391, ENSG00000145979, ENSG00000148362, ENSG00000151067, ENSG00000151327, ENSG00000152926, ENSG00000156273, ENSG00000158169, ENSG00000158747, ENSG00000159216, ENSG00000159239,
ENSG00000159247, ENSG00000163156, ENSG00000163602, ENSG00000164053, ENSG00000164393, ENSG00000165121, ENSG00000166272, ENSG00000166848, ENSG00000167774, ENSG00000167807, ENSG00000168852, ENSG00000169084, ENSG00000169093, ENSG00000170919, ENSG00000171570, ENSG00000174840, ENSG00000176124, ENSG00000176222, ENSG00000176700, ENSG00000176912, ENSG00000176933, ENSG00000177337, ENSG00000178636, ENSG00000178882, ENSG00000179038,
ENSG00000179101, ENSG00000180015, ENSG00000180071, ENSG00000180385, ENSG00000181135, ENSG00000181222, ENSG00000182057, ENSG00000182912, ENSG00000183674, ENSG00000184220, ENSG00000186184, ENSG00000186301, ENSG00000186448, ENSG00000186854, ENSG00000187172, ENSG00000188002, ENSG00000188185, ENSG00000188223, ENSG00000196295, ENSG00000196605, ENSG00000196741, ENSG00000196826, ENSG00000196951, ENSG00000197099, ENSG00000197182,
ENSG00000197536, ENSG00000197912, ENSG00000197943, ENSG00000198211, ENSG00000198948, ENSG00000200084, ENSG00000202360, ENSG00000203321, ENSG00000203363, ENSG00000203441, ENSG00000203497, ENSG00000203546, ENSG00000203709, ENSG00000203761, ENSG00000203804, ENSG00000204188, ENSG00000204422, ENSG00000204860, ENSG00000205361, ENSG00000205464, ENSG00000205622, ENSG00000206828, ENSG00000212127, ENSG00000213160, ENSG00000213228,
ENSG00000213310, ENSG00000213904, ENSG00000214347, ENSG00000214369, ENSG00000214439, ENSG00000214559, ENSG00000215067, ENSG00000215154, ENSG00000215158, ENSG00000215440, ENSG00000215447, ENSG00000215464, ENSG00000215790, ENSG00000215838, ENSG00000215878, ENSG00000216775, ENSG00000217801, ENSG00000217862, ENSG00000218586, ENSG00000219784, ENSG00000219993, ENSG00000220804, ENSG00000221990, ENSG00000223473, ENSG00000223475,
ENSG00000223478, ENSG00000223508, ENSG00000223546, ENSG00000223635, ENSG00000223653, ENSG00000223725, ENSG00000223734, ENSG00000223745, ENSG00000223768, ENSG00000223797, ENSG00000223799, ENSG00000223935, ENSG00000224032, ENSG00000224043, ENSG00000224086, ENSG00000224157, ENSG00000224441, ENSG00000224467, ENSG00000224505, ENSG00000224616, ENSG00000224647, ENSG00000224680, ENSG00000224786, ENSG00000224897, ENSG00000224988,
ENSG00000225039, ENSG00000225138, ENSG00000225173, ENSG00000225264, ENSG00000225302, ENSG00000225407, ENSG00000225446, ENSG00000225506, ENSG00000225511, ENSG00000225513, ENSG00000225675, ENSG00000225727, ENSG00000225806, ENSG00000225850, ENSG00000225880, ENSG00000225914, ENSG00000225975, ENSG00000225979, ENSG00000225981, ENSG00000226054, ENSG00000226200, ENSG00000226239, ENSG00000226419, ENSG00000226435, ENSG00000226445,
ENSG00000226510, ENSG00000226659, ENSG00000226747, ENSG00000226756, ENSG00000226803, ENSG00000226853, ENSG00000226856, ENSG00000226864, ENSG00000226900, ENSG00000226912, ENSG00000226944, ENSG00000226964, ENSG00000227014, ENSG00000227036, ENSG00000227110, ENSG00000227438, ENSG00000227492, ENSG00000227540, ENSG00000227543, ENSG00000227634, ENSG00000227671, ENSG00000227938, ENSG00000228015, ENSG00000228043, ENSG00000228065,
ENSG00000228144, ENSG00000228175, ENSG00000228201, ENSG00000228242, ENSG00000228265, ENSG00000228274, ENSG00000228288, ENSG00000228293, ENSG00000228327, ENSG00000228350, ENSG00000228393, ENSG00000228616, ENSG00000228624, ENSG00000228702, ENSG00000228709, ENSG00000228782, ENSG00000228791, ENSG00000228801, ENSG00000228903, ENSG00000228917, ENSG00000228933, ENSG00000228956, ENSG00000229273, ENSG00000229291, ENSG00000229388,
ENSG00000229539, ENSG00000229582, ENSG00000229661, ENSG00000229766, ENSG00000229782, ENSG00000229862, ENSG00000229931, ENSG00000229947, ENSG00000229970, ENSG00000229989, ENSG00000230061, ENSG00000230091, ENSG00000230098, ENSG00000230124, ENSG00000230157, ENSG00000230185, ENSG00000230337, ENSG00000230438, ENSG00000230521, ENSG00000230530, ENSG00000230555, ENSG00000230641, ENSG00000230658, ENSG00000230955, ENSG00000230992,
ENSG00000231154, ENSG00000231160, ENSG00000231170, ENSG00000231187, ENSG00000231188, ENSG00000231294, ENSG00000231304, ENSG00000231544, ENSG00000231547, ENSG00000231566, ENSG00000231584, ENSG00000231770, ENSG00000231793, ENSG00000231802, ENSG00000231856, ENSG00000231881, ENSG00000231909, ENSG00000232065, ENSG00000232098, ENSG00000232104, ENSG00000232298, ENSG00000232352, ENSG00000232412, ENSG00000232445, ENSG00000232739,
ENSG00000232903, ENSG00000232912, ENSG00000233058, ENSG00000233098, ENSG00000233203, ENSG00000233246, ENSG00000233313, ENSG00000233352, ENSG00000233396, ENSG00000233483, ENSG00000233509, ENSG00000233547, ENSG00000233695, ENSG00000233720, ENSG00000233797, ENSG00000233806, ENSG00000233858, ENSG00000233871, ENSG00000233937, ENSG00000233975, ENSG00000234017, ENSG00000234062, ENSG00000234076, ENSG00000234350, ENSG00000234494,
ENSG00000234509, ENSG00000234571, ENSG00000234678, ENSG00000234685, ENSG00000234690, ENSG00000234775, ENSG00000235013, ENSG00000235042, ENSG00000235058, ENSG00000235151, ENSG00000235159, ENSG00000235189, ENSG00000235214, ENSG00000235237, ENSG00000235354, ENSG00000235501, ENSG00000235790, ENSG00000235910, ENSG00000235924, ENSG00000235944, ENSG00000236008, ENSG00000236021, ENSG00000236153, ENSG00000236200, ENSG00000236269,
ENSG00000236519, ENSG00000236527, ENSG00000236751, ENSG00000236894, ENSG00000237004, ENSG00000237021, ENSG00000237054, ENSG00000237298, ENSG00000237436, ENSG00000237438, ENSG00000237499, ENSG00000237753, ENSG00000237854, ENSG00000237945, ENSG00000237978, ENSG00000237980, ENSG00000238058, ENSG00000238123, ENSG00000238290, ENSG00000239332, ENSG00000239445, ENSG00000239500, ENSG00000239523, ENSG00000239569, ENSG00000239881,
ENSG00000239911, ENSG00000239969, ENSG00000239985, ENSG00000240006, ENSG00000240050, ENSG00000240063, ENSG00000240429, ENSG00000240790, ENSG00000240875, ENSG00000241146, ENSG00000241990, ENSG00000242073, ENSG00000242136, ENSG00000242242, ENSG00000242337, ENSG00000242759, ENSG00000243024, ENSG00000243766, ENSG00000244036, ENSG00000244086, ENSG00000244167, ENSG00000244239, ENSG00000244265, ENSG00000244300, ENSG00000244313,
ENSG00000244513, ENSG00000244573, ENSG00000244627, ENSG00000244879, ENSG00000245059, ENSG00000245281, ENSG00000245322, ENSG00000245468, ENSG00000245526, ENSG00000245552, ENSG00000245694, ENSG00000245750, ENSG00000245768, ENSG00000245904, ENSG00000245910, ENSG00000245958, ENSG00000246095, ENSG00000246250, ENSG00000246334, ENSG00000246560, ENSG00000246596, ENSG00000246627, ENSG00000246877, ENSG00000246889, ENSG00000246898,
ENSG00000246982, ENSG00000247199, ENSG00000247317, ENSG00000247324, ENSG00000247699, ENSG00000247735, ENSG00000247844, ENSG00000248101, ENSG00000248118, ENSG00000248121, ENSG00000248161, ENSG00000248235, ENSG00000248275, ENSG00000248334, ENSG00000248515, ENSG00000248538, ENSG00000248925, ENSG00000249085, ENSG00000249240, ENSG00000249345, ENSG00000249494, ENSG00000249540, ENSG00000249572, ENSG00000249623, ENSG00000249650,
ENSG00000249673, ENSG00000249679, ENSG00000249738, ENSG00000249740, ENSG00000249743, ENSG00000249773, ENSG00000249776, ENSG00000249846, ENSG00000249898, ENSG00000249996, ENSG00000250061, ENSG00000250222, ENSG00000250299, ENSG00000250349, ENSG00000250600, ENSG00000250622, ENSG00000250644, ENSG00000250692, ENSG00000250762, ENSG00000250770, ENSG00000250938, ENSG00000251003, ENSG00000251015, ENSG00000251131, ENSG00000251151,
ENSG00000251161, ENSG00000251209, ENSG00000251298, ENSG00000251396, ENSG00000251445, ENSG00000251461, ENSG00000251508, ENSG00000251569, ENSG00000251604, ENSG00000251670, ENSG00000252139, ENSG00000253125, ENSG00000253133, ENSG00000253266, ENSG00000253320, ENSG00000253330, ENSG00000253390, ENSG00000253395, ENSG00000253549, ENSG00000253552, ENSG00000253582, ENSG00000253603, ENSG00000253618, ENSG00000253653, ENSG00000253695,
ENSG00000253720, ENSG00000253771, ENSG00000253917, ENSG00000254027, ENSG00000254271, ENSG00000254333, ENSG00000254363, ENSG00000254483, ENSG00000254610, ENSG00000254635, ENSG00000254678, ENSG00000254699, ENSG00000254732, ENSG00000254762, ENSG00000254779, ENSG00000254791, ENSG00000254860, ENSG00000254929, ENSG00000254973, ENSG00000255045, ENSG00000255054, ENSG00000255073, ENSG00000255104, ENSG00000255121, ENSG00000255136,
ENSG00000255139, ENSG00000255159, ENSG00000255198, ENSG00000255234, ENSG00000255236, ENSG00000255254, ENSG00000255292, ENSG00000255339, ENSG00000255432, ENSG00000255439, ENSG00000255507, ENSG00000255508, ENSG00000255513, ENSG00000255517, ENSG00000255552, ENSG00000255568, ENSG00000255663, ENSG00000255835, ENSG00000255872, ENSG00000255966, ENSG00000255992, ENSG00000256028, ENSG00000256030, ENSG00000256035, ENSG00000256073,
ENSG00000256100, ENSG00000256128, ENSG00000256164, ENSG00000256206, ENSG00000256377, ENSG00000256407, ENSG00000256500, ENSG00000256514, ENSG00000256566, ENSG00000256591, ENSG00000256632, ENSG00000256646, ENSG00000256742, ENSG00000256843, ENSG00000256861, ENSG00000256950, ENSG00000256966, ENSG00000257052, ENSG00000257135, ENSG00000257155, ENSG00000257252, ENSG00000257303, ENSG00000257341, ENSG00000257379, ENSG00000257433,
ENSG00000257488, ENSG00000257489, ENSG00000257545, ENSG00000257718, ENSG00000257808, ENSG00000257830, ENSG00000257839, ENSG00000258017, ENSG00000258048, ENSG00000258082, ENSG00000258101, ENSG00000258168, ENSG00000258186, ENSG00000258256, ENSG00000258285, ENSG00000258311, ENSG00000258325, ENSG00000258384, ENSG00000258404, ENSG00000258457, ENSG00000258465, ENSG00000258539, ENSG00000258568, ENSG00000258569, ENSG00000258592,
ENSG00000258620, ENSG00000258633, ENSG00000258653, ENSG00000258655, ENSG00000258658, ENSG00000258665, ENSG00000258674, ENSG00000258677, ENSG00000258691, ENSG00000258704, ENSG00000258728, ENSG00000258748, ENSG00000258777, ENSG00000258790, ENSG00000258881, ENSG00000258924, ENSG00000258957, ENSG00000258982, ENSG00000258999, ENSG00000259054, ENSG00000259066, ENSG00000259080, ENSG00000259130, ENSG00000259132, ENSG00000259164,
ENSG00000259288, ENSG00000259316, ENSG00000259319, ENSG00000259347, ENSG00000259349, ENSG00000259380, ENSG00000259424, ENSG00000259467, ENSG00000259522, ENSG00000259577, ENSG00000259595, ENSG00000259685, ENSG00000259687, ENSG00000259712, ENSG00000259717, ENSG00000259753, ENSG00000259784, ENSG00000259788, ENSG00000259826, ENSG00000259827, ENSG00000259943, ENSG00000260000, ENSG00000260007, ENSG00000260018, ENSG00000260031,
ENSG00000260081, ENSG00000260093, ENSG00000260101, ENSG00000260103, ENSG00000260156, ENSG00000260170, ENSG00000260213, ENSG00000260219, ENSG00000260233, ENSG00000260281, ENSG00000260282, ENSG00000260285, ENSG00000260328, ENSG00000260342, ENSG00000260352, ENSG00000260404, ENSG00000260430, ENSG00000260475, ENSG00000260493, ENSG00000260519, ENSG00000260526, ENSG00000260537, ENSG00000260565, ENSG00000260572, ENSG00000260657,
ENSG00000260669, ENSG00000260702, ENSG00000260714, ENSG00000260729, ENSG00000260735, ENSG00000260742, ENSG00000260774, ENSG00000260778, ENSG00000260806, ENSG00000260851, ENSG00000260874, ENSG00000260924, ENSG00000261002, ENSG00000261029, ENSG00000261067, ENSG00000261071, ENSG00000261147, ENSG00000261202, ENSG00000261220, ENSG00000261227, ENSG00000261242, ENSG00000261303, ENSG00000261349, ENSG00000261420, ENSG00000261423,
ENSG00000261427, ENSG00000261431, ENSG00000261459, ENSG00000261485, ENSG00000261549, ENSG00000261553, ENSG00000261575, ENSG00000261595, ENSG00000261717, ENSG00000261761, ENSG00000261804, ENSG00000261832, ENSG00000261884, ENSG00000261886, ENSG00000262001, ENSG00000262304, ENSG00000262481, ENSG00000262583, ENSG00000262587, ENSG00000262633, ENSG00000262660, ENSG00000262670, ENSG00000262728, ENSG00000262879, ENSG00000263020,
ENSG00000263063, ENSG00000263212, ENSG00000263307, ENSG00000263370, ENSG00000263627, ENSG00000263809, ENSG00000263884, ENSG00000263917, ENSG00000263934, ENSG00000264057, ENSG00000264070, ENSG00000264187, ENSG00000264300, ENSG00000264538, ENSG00000264545, ENSG00000264668, ENSG00000264772, ENSG00000264920, ENSG00000265008, ENSG00000265257, ENSG00000265313, ENSG00000265818, ENSG00000266013, ENSG00000266036, ENSG00000266202,
ENSG00000266304, ENSG00000266673, ENSG00000266824, ENSG00000266904, ENSG00000266929, ENSG00000266955, ENSG00000266969, ENSG00000267001, ENSG00000267002, ENSG00000267022, ENSG00000267047, ENSG00000267059, ENSG00000267110, ENSG00000267120, ENSG00000267144, ENSG00000267147, ENSG00000267179, ENSG00000267191, ENSG00000267228, ENSG00000267261, ENSG00000267265, ENSG00000267278, ENSG00000267280, ENSG00000267282, ENSG00000267314,
ENSG00000267321, ENSG00000267322, ENSG00000267332, ENSG00000267334, ENSG00000267335, ENSG00000267340, ENSG00000267360, ENSG00000267375, ENSG00000267422, ENSG00000267432, ENSG00000267446, ENSG00000267475, ENSG00000267477, ENSG00000267530, ENSG00000267532, ENSG00000267533, ENSG00000267552, ENSG00000267699, ENSG00000267737, ENSG00000267740, ENSG00000267751, ENSG00000267764, ENSG00000267778, ENSG00000267827, ENSG00000267852,
ENSG00000267858, ENSG00000267905, ENSG00000267952, ENSG00000267986, ENSG00000268061, ENSG00000268107, ENSG00000268133, ENSG00000268173, ENSG00000268186, ENSG00000268364, ENSG00000268400, ENSG00000268510, ENSG00000268643, ENSG00000268744, ENSG00000268750, ENSG00000268784, ENSG00000268790, ENSG00000268849, ENSG00000268858, ENSG00000268889, ENSG00000269026, ENSG00000269038, ENSG00000269054, ENSG00000269139, ENSG00000269303,
ENSG00000269403, ENSG00000269476, ENSG00000269514, ENSG00000269590, ENSG00000269646, ENSG00000269749, ENSG00000269859, ENSG00000269921, ENSG00000269961, ENSG00000270024, ENSG00000270069, ENSG00000270136, ENSG00000270149, ENSG00000270177, ENSG00000270316, ENSG00000270332, ENSG00000270344, ENSG00000270419, ENSG00000270504, ENSG00000270533, ENSG00000270604, ENSG00000270607, ENSG00000270673, ENSG00000270761, ENSG00000270982,
ENSG00000271040, ENSG00000271099, ENSG00000271119, ENSG00000271200, ENSG00000271335, ENSG00000271361, ENSG00000271380, ENSG00000271430, ENSG00000271443, ENSG00000271538, ENSG00000271576, ENSG00000271581, ENSG00000271680, ENSG00000271714, ENSG00000271741, ENSG00000271784, ENSG00000271849, ENSG00000271853, ENSG00000271855, ENSG00000271880, ENSG00000271888, ENSG00000271949, ENSG00000271991, ENSG00000272057, ENSG00000272081,
ENSG00000272086, ENSG00000272104, ENSG00000272145, ENSG00000272146, ENSG00000272162, ENSG00000272172, ENSG00000272192, ENSG00000272195, ENSG00000272205, ENSG00000272259, ENSG00000272269, ENSG00000272277, ENSG00000272410, ENSG00000272438, ENSG00000272459, ENSG00000272502, ENSG00000272523, ENSG00000272525, ENSG00000272556, ENSG00000272562, ENSG00000272617, ENSG00000272645, ENSG00000272647, ENSG00000272657, ENSG00000272662,
ENSG00000272663, ENSG00000272677, ENSG00000272693, ENSG00000272721, ENSG00000272734, ENSG00000272741, ENSG00000272752, ENSG00000272762, ENSG00000272772, ENSG00000272822, ENSG00000272853, ENSG00000272869, ENSG00000272888, ENSG00000272894, ENSG00000272896, ENSG00000272916, ENSG00000272921, ENSG00000272967, ENSG00000272969, ENSG00000272980, ENSG00000272994, ENSG00000273004, ENSG00000273015, ENSG00000273046, ENSG00000273049,
ENSG00000273106, ENSG00000273154, ENSG00000273179, ENSG00000273189, ENSG00000273217, ENSG00000273249, ENSG00000273269, ENSG00000273270, ENSG00000273297, ENSG00000273299, ENSG00000273340, ENSG00000273345, ENSG00000273432, ENSG00000273472, ENSG00000273512, ENSG00000273596, ENSG00000273654, ENSG00000273734, ENSG00000273796, ENSG00000273961, ENSG00000274086, ENSG00000274114, ENSG00000274259, ENSG00000274322, ENSG00000274430,
ENSG00000274547, ENSG00000274605, ENSG00000274760, ENSG00000274798, ENSG00000274874, ENSG00000274922, ENSG00000274934, ENSG00000275038, ENSG00000275069, ENSG00000275198, ENSG00000275294, ENSG00000275359, ENSG00000275559, ENSG00000275630, ENSG00000275645, ENSG00000275646, ENSG00000275674, ENSG00000276087, ENSG00000276089, ENSG00000276210, ENSG00000276302, ENSG00000276386, ENSG00000276528, ENSG00000276609, ENSG00000276670,
ENSG00000276784, ENSG00000276805, ENSG00000276991, ENSG00000277013, ENSG00000277072, ENSG00000277108, ENSG00000277112, ENSG00000277142, ENSG00000277427, ENSG00000277460, ENSG00000277502, ENSG00000277511, ENSG00000277524, ENSG00000277602, ENSG00000277782, ENSG00000277830, ENSG00000277922, ENSG00000278013, ENSG00000278050, ENSG00000278077, ENSG00000278144, ENSG00000278400, ENSG00000278513, ENSG00000278773, ENSG00000278914,
ENSG00000278922, ENSG00000278952, ENSG00000279048, ENSG00000279086, ENSG00000279114, ENSG00000279140, ENSG00000279183, ENSG00000279212, ENSG00000279227, ENSG00000279243, ENSG00000279257, ENSG00000279259, ENSG00000279283, ENSG00000279329, ENSG00000279362, ENSG00000279369, ENSG00000279446, ENSG00000279491, ENSG00000279584, ENSG00000279601, ENSG00000279602, ENSG00000279605, ENSG00000279613, ENSG00000279631, ENSG00000279641,
ENSG00000279673, ENSG00000279691, ENSG00000279711, ENSG00000279742, ENSG00000279791, ENSG00000279799, ENSG00000279809, ENSG00000279879, ENSG00000279886, ENSG00000279901, ENSG00000279988, ENSG00000280040, ENSG00000280046, ENSG00000280050, ENSG00000280129, ENSG00000280132, ENSG00000280138, ENSG00000280160, ENSG00000280161, ENSG00000280186, ENSG00000280187, ENSG00000280194, ENSG00000280212, ENSG00000280233, ENSG00000280277,
ENSG00000280303, ENSG00000280331, ENSG00000280367, ENSG00000280403, ENSG00000280414, ENSG00000280417, ENSG00000280426, ENSG00000280440, ENSG00000280530, ENSG00000280571, ENSG00000280607, ENSG00000280671, ENSG00000280717, ENSG00000280734, ENSG00000280778, ENSG00000280987, ENSG00000281010, ENSG00000281039, ENSG00000281311, ENSG00000281348, ENSG00000281501, ENSG00000281741, ENSG00000282206, ENSG00000282278, ENSG00000282381,
ENSG00000282527, ENSG00000282682, ENSG00000282827, ENSG00000282836, ENSG00000282840, ENSG00000282968, ENSG00000282988, ENSG00000282995, ENSG00000283064, ENSG00000283151, ENSG00000283156, ENSG00000283189, ENSG00000283208, ENSG00000283224, ENSG00000283234, ENSG00000283251, ENSG00000283321, ENSG00000283332, ENSG00000283352, ENSG00000283411, ENSG00000283430, ENSG00000283515, ENSG00000283549, ENSG00000283563, ENSG00000283580,
ENSG00000283590, ENSG00000283635, ENSG00000283663, ENTPD1-AS1, ENTPD2, ENTPD3-AS1, ENTPD4, ENTPD6, ENTPD7, ENTR1, ENTREP3, ENY2, EOGT, EOLA1, EOLA1-DT, EOLA2, EOLA2-DT, EP300, EP300-AS1, EP400, EP400P1, EPAS1, EPB41, EPB41L2, EPB41L3
